STK19 (winged helix repair factor 1)
Homo sapiens, KEA3, prePPI library

Content: binding partners predicted by PrePPI

Interacting proteins (8):
BHLHE40, POLE, POLR2G, PRAME, SF3B4, SLC29A1, SP3, TRIM23
